Organism: Homo sapiens
Source: Harmonizome dataset GO Biological Process Annotations 2025
Set type: biological process
Association: gene-biological process associations from curated gene annotations
Measurement: association by literature curation

Genes (7):
- PNPLA2 (patatin like domain 2, triacylglycerol lipase)
- PRKAA2 (protein kinase AMP-activated catalytic subunit alpha 2)
- PLIN3 (perilipin 3)
- PRKAA1 (protein kinase AMP-activated catalytic subunit alpha 1)
- PLIN2 (perilipin 2)
- KAT5 (lysine acetyltransferase 5)
- CHKA (choline kinase alpha)

Gene list: lipid droplet disassembly
Link: http://amigo.geneontology.org/amigo/term/GO:1905691
